Organism: Sus scrofa
Source: Gene Ontology annotations
Aspect: biological process
Evidence codes: IEA electronic annotation

Genes annotated directly: involved in, IEA (32):
- SMAD6 (SMAD family member 6)
- PRL (prolactin)
- SRF (serum response factor)
- FOSL1 (FOS like 1, AP-1 transcription factor subunit)
- RELA (RELA proto-oncogene, NF-kB subunit)
- NR3C1 (nuclear receptor subfamily 3 group C member 1)
- MYC (MYC proto-oncogene, bHLH transcription factor)
- TERT (telomerase reverse transcriptase)
- MYOCD (myocardin)
- PDGFB (platelet derived growth factor subunit B)
- MRTFB (myocardin related transcription factor B)
- BMP2 (bone morphogenetic protein 2)
- SMARCA4 (SWI/SNF related, matrix associated, actin dependent regulator of chromatin, subfamily a, member 4)
- IL6 (interleukin 6)
- SREBF1 (sterol regulatory element binding transcription factor 1)
- SMAD4 (SMAD family member 4)
- GATA4 (GATA binding protein 4)
- WT1 (WT1 transcription factor)
- GATA3 (GATA binding protein 3)
- EGR1 (early growth response 1)
- NGFR (nerve growth factor receptor)
- SREBF2 (sterol regulatory element binding transcription factor 2)
- NOTCH2 (notch receptor 2)
- IL10 (interleukin 10)
- APLN (apelin)
- JUN (Jun proto-oncogene, AP-1 transcription factor subunit)
- FOXO3 (forkhead box O3)
- NOTCH3 (notch receptor 3)
- ATOH8 (atonal bHLH transcription factor 8)
- HIF1A (hypoxia inducible factor 1 subunit alpha)
- ETS1 (ETS proto-oncogene 1, transcription factor)
- TGFB1 (transforming growth factor beta 1)

GO term: positive regulation of miRNA transcription
Any process that activates or increases the frequency, rate or extent of microRNA (miRNA) gene transcription.
Identifier: GO:1902895
Synonyms: positive regulation of microRNA gene transcription; positive regulation of pri-miRNA gene transcription; positive regulation of pri-miRNA transcription by RNA polymerase II; positive regulation of pri-miRNA transcription from RNA polymerase II promoter; positive regulation of primary miRNA gene transcription; up regulation of pri-miRNA transcription from RNA polymerase II promoter
Parent terms: is a positive regulation of DNA-templated transcription; is a regulation of miRNA transcription; is a positive regulation of miRNA metabolic process
Regulates: positively regulates miRNA transcription
